# UNC13D

Organism: Homo sapiens
Source: miEAA, miRTarBase mature

microRNAs (22):
- hsa-miR-6892-3p
- hsa-miR-4287
- hsa-miR-7150
- hsa-miR-7113-3p
- hsa-miR-1207-5p
- hsa-miR-3180-5p
- hsa-miR-6826-3p
- hsa-miR-335-5p
- hsa-let-7b-5p
- hsa-miR-4469
- hsa-miR-4685-3p
- hsa-miR-6795-3p
- hsa-miR-320a-3p
- hsa-miR-6832-3p
- hsa-miR-204-5p
- hsa-miR-211-5p
- hsa-miR-1-3p
- hsa-miR-665
- hsa-miR-6887-3p
- hsa-miR-4736
- hsa-miR-4763-3p
- hsa-miR-6867-3p
